peptide histaminyltransferase activity
Macaca mulatta, Gene Ontology annotations

Catalysis of the reaction: histamine + L-glutaminyl-[protein] = 5-histaminyl-L-glutamyl-[protein].

Identifier: GO:0120299
Parent terms: is a acyltransferase activity, transferring groups other than amino-acyl groups
Aspect: molecular function
Evidence codes: IEA electronic annotation

Genes annotated directly (1):
- TGM2 (transglutaminase 2): enables, IEA
